Gene set: blood microparticle
Species: Homo sapiens
Database: Harmonizome dataset COMPARTMENTS Text-mining Protein Localization Evidence Scores
Description: A phospholipid microvesicle that is derived from any of several cell types, such as platelets, blood cells, endothelial cells, or others, and contains membrane receptors as well as other proteins characteristic of the parental cell. Microparticles are heterogeneous in size, and are characterized as microvesicles free of nucleic acids. (Gene Ontology, GO_0072562)
Set type: cellular component
Association: protein-cellular component associations from automated text-mining of biomedical literature
Measurement: association by text-mining

Genes (46):
MAEA, HBA1, HBA2, GP1BA, SELE, MCAM, ANXA5, GP9, KDR, ICAM1, THBD, F3, VWF, CD34, VCAM1, PROM1, SELP, ITGA2B, CRP, ENG, CDH5, MFGE8, SPRED1, ESAM, ADAMTS13,
PROCR, TNF, CEACAM8, CADM1, HSH2D, UBAP1, PLAT, S100A12, SERPINE1, ITGAM, IL6, HDAC11, ENO3, PGF, GMPS, CDH13, VEGFA, NOS3, ABO, SEBOX, CILK1
